Organism: Homo sapiens
Source: miEAA, miRTarBase mature

microRNAs (2):
hsa-miR-148b-3p hsa-miR-149-5p

microRNA set: PTGER2
